# GOBP_MICROVILLUS_ORGANIZATION

Organism: Homo sapiens
Source: MSigDB 2026.2.Hs, GO biological process

microvillus organization

Members (21):
USH1C, PODXL, VIL1, CDHR5, RAP1GAP, FXYD5, ESPN, TWF2, NHERF1, TNIK, ATP8B1, PLS1, FSCN1, PROM1, PROM2, STK26, RAPGEF6, RAP2A, EZR, CDHR2, RAPGEF2

Exact source: GO:0032528
